# acrosomal membrane (GO:0002080)

Organism: Mus musculus
Source: miEAA, GO Annotations indirect mature

microRNAs (17):
mmu-let-7b-5p mmu-miR-124-3p mmu-miR-15a-5p mmu-miR-17-5p mmu-miR-190a-5p mmu-miR-19b-3p mmu-miR-203-3p mmu-miR-297a-5p mmu-miR-29a-3p mmu-miR-29b-3p mmu-miR-29c-3p mmu-miR-301b-3p mmu-miR-324-3p mmu-miR-340-5p mmu-miR-362-5p mmu-miR-743a-3p mmu-miR-743b-3p
